proton-transporting V-type ATPase, V1 domain
Xenopus tropicalis, Gene Ontology annotations

A protein complex that forms part of a proton-transporting V-type ATPase and catalyzes ATP hydrolysis. The V1 complex consists of: (1) a globular headpiece with three alternating copies of subunits A and B that form a ring, (2) a central rotational stalk composed of single copies of subunits D and F, and (3) a peripheral stalk made of subunits C, E, G and H. Subunits A and B mediate the hydrolysis of ATP at three reaction sites associated with subunit A.

Identifier: GO:0033180
Parent terms: is a proton-transporting two-sector ATPase complex, catalytic domain; part of proton-transporting V-type ATPase complex
Child terms with annotated genes: vacuolar proton-transporting V-type ATPase, V1 domain (8)
Aspect: cellular component
Evidence codes: IEA electronic annotation

Genes annotated directly: part of, IEA (7):
atp6v1c2 atp6v1b1 atp6v1f atp6v1a atp6v1al atp6v1c1 atp6v1b2

Further genes annotated to more specific terms (4):
- atp6v1g1 (ATPase, H+ transporting, lysosomal 13kDa, V1 subunit G1)
- atp6v1g2 (ATPase H+ transporting V1 subunit G2)
- atp6v1g3 (ATPase, H+ transporting, lysosomal 13kDa, V1 subunit G3)
- atp6v1h (ATPase, H+ transporting, lysosomal 50/57kDa, V1 subunit H)
